chorioamnionitis
Caenorhabditis elegans, Alliance of Genome Resources disease annotations

A placenta disease that is an inflammation of the fetal membranes (amnion and chorion) due to a bacterial infection.

Identifier: DOID:0050697
Synonyms: amnionitides; amnionitis; chorioamnionitides
Parent terms: is a placenta disease; is a Fetal Diseases; is a Fetal Membranes, Premature Rupture
Evidence codes: IEA electronic annotation

Associated genes (1):
- K03B8.6 (uncharacterized protein): marker via orthology, IEA based on MMP9 (Hsa)
